Organism: Drosophila melanogaster
Source: FlyBase phenotype annotations (phenotypic class, or the anatomical structure affected)
Aspect: phenotypic class

Genes whose perturbation gives this phenotype (9):
- alphaTub84B (alpha-Tubulin at 84B): αTub84B<K40R> (larval stage) PMID:30355484; αTub84B<K40A> (larval stage) PMID:30355484
- Atat (alpha-tubulin acetylase): Atat<KO> (larval stage) PMID:30355484
- Dscam1 (Down syndrome cell adhesion molecule 1): Dscam1<+t73.3> PMID:23666178
- HDAC6 (Histone deacetylase 6): HDAC6<KO> PMID:30355484
- nan (nanchung): nan<36a> (adult stage) PMID:27641708; nan<GAL4> (adult stage) PMID:27641708
- Piezo (piezo): Piezo<KO> PMID:22343891
- Pzl (Piezo-like): Pzl<KO> (larval stage) PMID:30726723
- unc (uncoordinated): unc<26> (recessive) PMID:8011334; unc<27> (recessive) PMID:8011334; unc<25> (recessive) PMID:8011334
- uncl (uncoordinated-like): uncl<7K> (recessive) PMID:8011334; uncl<8K> (recessive) PMID:8011334

Phenotype: abnormal touch perception
Phenotype that is any abnormality in sensory perception of touch (GO:0050975). 'sensory perception of touch' is defined as: 'The series of events required for an organism to receive a touch stimulus, convert it to a molecular signal, and recognize and characterize the signal. This is a neurological process. The perception of touch in animals is mediated by mechanoreceptors in the skin and mucous membranes and is the sense by which contact with objects gives evidence as to certain of their qualities. Different types of touch can be perceived (for example, light, coarse, pressure and tickling) and the stimulus may be external or internal (e.g. the feeling of a full stomach).'
Identifier: FBcv:0000682
Synonyms: touch perception defective
Parent terms: is a abnormal sensory perception
